# Positive Regulation of mRNA Splicing, via Spliceosome (GO:0048026)

Organism: Homo sapiens
Source: Enrichr library GO Biological Process 2026
Set type: genes annotated to a Gene Ontology biological process
Resource: http://www.geneontology.org/

Genes (14):
- RBMX (RNA binding motif protein X-linked)
- DAZAP1 (DAZ associated protein 1)
- CELF3 (CUGBP Elav-like family member 3)
- NUP98 (nucleoporin 98 and 96 precursor)
- PRMT5 (protein arginine methyltransferase 5)
- NCBP1 (nuclear cap binding protein subunit 1)
- STH (saitohin)
- THRAP3 (thyroid hormone receptor associated protein 3)
- SNW1 (SNW domain containing 1)
- WDR77 (WD repeat domain 77)
- PRDX6 (peroxiredoxin 6)
- TRA2B (transformer 2 beta homolog)
- CELF4 (CUGBP Elav-like family member 4)
- CLNS1A (chloride nucleotide-sensitive channel 1A)
